Organism: Homo sapiens
Source: Enrichr library Virus-Host PPI P-HIPSTer 2020
Set type: human proteins that interact, or are predicted to interact, with a virus or viral protein
Resource: http://phipster.org/

Genes (20):
- AMBP (alpha-1-microglobulin/bikunin precursor)
- APP (amyloid beta precursor protein)
- ATM (ATM serine/threonine kinase)
- BRCA1 (BRCA1 DNA repair associated)
- CSNK2A1 (casein kinase 2 alpha 1)
- CTNNB1 (catenin beta 1)
- EP300 (EP300 lysine acetyltransferase)
- GRB2 (growth factor receptor bound protein 2)
- ITGA4 (integrin subunit alpha 4)
- SFN (stratifin)
- SRC (SRC proto-oncogene, non-receptor tyrosine kinase)
- STAT1 (signal transducer and activator of transcription 1)
- STAT3 (signal transducer and activator of transcription 3)
- VCP (valosin containing protein)
- YWHAB (tyrosine 3-monooxygenase/tryptophan 5-monooxygenase activation protein beta)
- YWHAE (tyrosine 3-monooxygenase/tryptophan 5-monooxygenase activation protein epsilon)
- YWHAG (tyrosine 3-monooxygenase/tryptophan 5-monooxygenase activation protein gamma)
- YWHAH (tyrosine 3-monooxygenase/tryptophan 5-monooxygenase activation protein eta)
- YWHAQ (tyrosine 3-monooxygenase/tryptophan 5-monooxygenase activation protein theta)
- YWHAZ (tyrosine 3-monooxygenase/tryptophan 5-monooxygenase activation protein zeta)

Gene set: Dengue virus 2 nonstructural protein NS3 (gene: flavivirus polyprotein)
